# histone acetylation (GO:0016573)

Organism: Rattus norvegicus
Source: miEAA, GO Annotations indirect mature

microRNAs (3):
- rno-miR-128-3p
- rno-miR-132-3p
- rno-miR-25-3p
